# achromatopsia 6

Organism: Mus musculus
Source: Alliance of Genome Resources disease annotations
Evidence codes: IEA electronic annotation

A cone dystrophy that is characterized by reduced visual acuity, photoaversion, night blindness, and abnormal color vision and that has material basis in mutation in the gene encoding the gamma subunit of cone cGMP-phosphodiesterase (PDE6H) on chromosome 12p13.

Associated genes (1):
- Pde6h (phosphodiesterase 6H, cGMP-specific, cone, gamma): implicated via orthology, IEA based on PDE6H (Hsa)

Identifier: DOID:0081025
Synonyms: ACHM6; cone dystrophy with night blindness and supernormal rod responses, PDE6H-related; RCD3A; retinal cone dystrophy 3A
Parent terms: is a cone dystrophy; is a achromatopsia
